# immunodeficiency-centromeric instability-facial anomalies syndrome 4

Organism: Xenopus tropicalis
Source: Alliance of Genome Resources disease annotations
Evidence codes: IEA electronic annotation

An immunodeficiency-centromeric instability-facial anomalies syndrome characterized by autosomal recessive inheritance, recurrent infections in childhood and variable dysmorphic facial features that has material basis in homozygous or compound heterozygous mutation in the HELLS gene on chromosome 10q23.

Associated genes (1):
- hells (helicase, lymphoid specific): implicated via orthology, IEA based on HELLS (Hsa)

Identifier: DOID:0090011
Synonyms: HELLS-RELATED CONDITION; ICF4; ICF syndrome 4
Parent terms: is a immunodeficiency-centromeric instability-facial anomalies syndrome
